# Large Intestine-immature Enterocyte

Organism: Homo sapiens
Source: Enrichr library Tabula Sapiens
Set type: marker genes of a cell type
Resource: https://tabula-sapiens-portal.ds.czbiohub.org/

Genes (100):
RPLP0, FOS, RPS21, RPS8, MT-ND5, RPS23, RPL18A, RPS15A, RPS2, HSP90AA1, RPS24, RPL8, RPL23A, RPL6, RPL13A, NACA, PTMA, GAPDH, RPL36, TPT1, CLDN4, RPL37, LGALS4, RPL3, MT-CO1,
JUN, CD24, RPS5, TSPAN8, LGALS3, RPL5, RPS19, RPS15, RPS3, FAU, EEF1A1, KRT8, RPLP2, MT-ATP6, RPL27A, TMSB4X, RPL37A, RPLP1, FABP1, S100A6, RPL30, TMSB10, PHGR1, RPL35A, COX4I1,
RPL14, RPL34, RPL12, FTL, RPL18, RPL39, RPS27, RPS11, ACTG1, RPL29, RPS14, RPL41, RPS26, MT-CO3, RPL19, PIGR, FTH1, COXFA4L3, RPL15, MT-ND4, S100A10, B2M, MT-ND1, MT-ND3, RPL21,
RPL9, MT-CYB, RPL10A, RPS7, RPL7A, RPS28, CLDN3, RPS3A, RACK1, RPS6, RPS13, RPL28, MT-ND2, RPL11, RPS27A, ATP5MC3, RPS9, RPL32, RPS4X, RPL26, RPS16, RPS29, RPS18, RPSA, MT-CO2
